hereditary spastic paraplegia 73
Mus musculus, Alliance of Genome Resources disease annotations

A hereditary spastic paraplegia that has material basis in mutation in the CPT1C gene on chromosome 19q13.

Identifier: DOID:0110818
Synonyms: autosomal dominant spastic paraplegia 73; autosomal dominant spastic paraplegia type 73; SPG73
Parent terms: is a autosomal dominant disease; is a hereditary spastic paraplegia
Evidence codes: IEA electronic annotation

Associated genes (1):
- Cpt1c (carnitine palmitoyltransferase 1c): implicated via orthology, IEA based on CPT1C (Hsa)
